Factor: chif (chiffon)
Species: Drosophila melanogaster
Database: GTRD 18.06
Method: at least one ChIP-seq meta-cluster of the factor in the promoter, -1000 to +100 bp from the transcription start site

Bound genes (970):
lncRNA:CR45643, pre-mod(mdg4)-E, jigr1, Mon1, Nacalpha, pre-mod(mdg4)-AB, Atat, CG7071, CG43658, lncRNA:CR44149, rdog, CG8135, cu, CG7668, spri, CG1774, tRNA:Thr-AGT-1-4, senju, cuff, CG9921, Mad, rumi, ebi, Hat1, CG42380,
CG4586, lace, CG10147, fsd, elav, CG3609, Msr-110, dnc, CG1943, CG43293, CCHa1-R, sbb, Atf3, CG11151, Snap29, CG12299, FBgn0265180, mtd, FBgn0086031, tth, Rpp20, CG8036, RpL34b, cnn, Dp,
Smg5, P58IPK, Elp6, SNF4Agamma, pdgy, TfIIA-L, lncRNA:CR44222, CG4887, lncRNA:CR44503, CG7950, cold, CG15141, sm, garz, FBgn0260441, ver, Ttc1, E(spl)mdelta-HLH, Rtel1, CG4101, CG30122, nrv1, Cyp6u1, ph-p, PHDP,
CG44569, org-1, Hexo2, CG3961, CG13501, CG2811, pnut, cindr, Bap60, Dci, LeuRS-m, Ing5, Duox, Zaf1, moody, Sox102F, CG1907, snoRNA:U49:66Db, nebu, SF2, mir-282, Gapdh2, CG18809, CG10660, CG1812,
ed, APP-BP1, ND-24, CG13919, CG10747, Pex14, CG7943, sdk, CG31638, CG10338, tRNA:Tyr-GTA-1-7, RhoGAP19D, Setx, Adk2, CG14882, twz, E23, mRpL34, CHMP2B, Ldh, CG16787, DIP2, Faf2, row, Cht7,
Dlc90F, Hmu, CG34417, FBgn0259234, CG13887, snoRNA:Psi18S-1295, CG4042, Tapdelta, asRNA:CR43257, RpL7, Rgl, Tom7, sff, Rme-8, Tim17b1, mus301, zf30C, CG31368, CG42379, SuUR, TRAM, ctp, brk, SLIRP1, Phyhd1,
lncRNA:CR31840, CG7379, RhoGAP16F, NC2alpha, WASp, PIG-F, tRNA:Leu-CAA-2-2, Tbcd, snoRNA:Or-CD11c, CG10418, Elp5, Pex13, lncRNA:CR43963, alphaCOP, CG10628, mRpL24, CG7785, CG31279, Jwa, CG6511, CAP, RpS21, lncRNA:CR45321, CG15118, Lmpt,
Tak1, CG10383, CG1105, Charon, ds, Shc, Tango2, ND-51, Vinc, Gmd, CG8788, Chro, Fhos, lncRNA:CR45168, deltaCOP, CG1965, CG2017, CG34126, CG9776, CG33170, CG32176, CG18661, MICAL-like, CG13631, ERR,
Pop2, Ino80, eIF2Bbeta, CG10077, lncRNA:CR43130, CG13018, Reck, CG31855, CG8372, Aptx, lncRNA:CR45345, Art3, Ciao1, Wdr37, Idh3g, CG8079, Uhg4, E(spl)m7-HLH, anox, CG10802, dpr14, MFS18, frc, Drat, X11L,
CG7639, CG13185, lncRNA:CR43716, px, pre-mod(mdg4)-V, CG9184, unc-5, pre-mod(mdg4)-U, CG5535, Ras85D, Mnat9, CG43901, IntS9, FoxK, Nup37, TfIIA-S, HemK2, CG13921, CG5611, l(3)05822, CenG1A, FBgn0264816, snoRNA:Or-aca5, CG5953, AMPdeam,
Cnx99A, ReepA, Snapin, CG32100, elm, Aps, lncRNA:CR45650, caly, CG3032, TppII, CG1888, Vha16-5, CG6966, asRNA:CR44512, Sptz, larp, Mal-A5, eIF1, fray, Hrd3, FBgn0037636, CG9815, par-6, Coq4, l(3)L1231,
CG8892, Coq7, Seipin, GlcT, CG3792, CG1792, Atpalpha, ITP, Gorab, Fancm, RpL26, lncRNA:CR32660, Dp1, mir-9378, Dg, CG46311, mRpS23, Tnpo-SR, mRpS2, CG12096, CG14762, pigs, Tcs5, ifc, RpS27,
dco, pico, CG13531, mtSSB, Eogt, lig, CG14645, regucalcin, snoRNA:Psi28S-2949, nxf4, RpS19b, SMC2, Atg18a, CG32243, Stt3A, Hacl, tty, CG2608, CG11857, Hpf1, for, Ac13E, smg, pad, Fsn,
U2af50, Btk, Sur-8, Z600, Karl, scny, CG4829, eIF6, CG4116, FBgn0259700, Dpit47, CG7601, sp3, Rnp4F, Zn72D, JMJD6, FBgn0265191, lncRNA:CR45645, Ykt6, sky, CG12935, CG1354, lncRNA:CR44966, CG32767, Cyp310a1,
pll, snoRNA:U49:66Da, Brd, dre4, Gprk2, l(3)psg2, MYPT-75D, wac, Moe, EloB, Tina-1, Mec2, Pyroxd1, DUBAI, CG5846, Hmbs, Dpp10, CG7632, CG3358, Sbat, Gs2, prage, RpL22, snoRNA:Psi28S-2562, Usp12-46,
CG34290, ND-MWFE, Pal1, loj, lncRNA:CR44723, CG6565, wrd, CG1275, CG10602, cm, PolD2, Atet, CG33169, asRNA:CR44065, Pgant3, Bulli, SLIRP2, ASPP, Fkbp14, mir-375, Aef1, Tsp42Eg, ph-d, CG15717, CG4558,
Ripalpha, chb, CG32856, CG5554, Gcn5, CG31174, PDZ-GEF, Atg17, Nhe3, PAN3, slv, Ctf4, Cp190, AANATL7, pkaap, mir-4981, pre-mod(mdg4)-AD, CG7099, Arp3, Pi3K21B, rdx, ced-6, CG17726, hpo, CG8420,
out, Sema1a, CG5335, Phf5a, CG18128, Ent2, wake, Msp300, Miro, mars, mRpL41, Vha100-2, Regnase-1, scaRNA:MeU5-C46, sgll, CG5001, yin, RpL24, CG8188, phr6-4, sick, GlcAT-S, CG2258, spas, Hmt4-20,
nej, lncRNA:CR45588, CG1142, Reg-5, CG11723, cana, CG2993, asRNA:CR44429, CG13097, sut1, Hr96, Sar1, Dus2, Nelf-E, lncRNA:CR44331, CG4497, Taf4, CG17075, sloth2, Oatp30B, Alh, CG9948, tRNA:Trp-CCA-2-2, CG42747, CG7656,
spi, egl, Nepl19, bark, sloth1, brm, CG31789, Polr2H, His2Av, lncRNA:CR34335, CG13933, Sk2, Ipk2, CG9147, snoRNA:Or-CD11b, CG10301, tRNA:Gln-TTG-2-1, spidey, r2d2, RpLP0, Phs, CG10375, fliI, CG9471, prtp,
COX6B, Polr2B, lncRNA:CR45444, Rpn5, MED30, l(1)G0320, tank, Ercc1, snoRNA:Or-CD11a, Ufsp1, Eip75B, Srp14, wkd, Rev1, Samuel, Setd3, sowah, Zif, lncRNA:CR42657, sds22, RpL32, CG2211, CG1635, frj, CG3437,
Uck, didum, Rif1, bbx, app, tefu, CG33792, ben, CG8306, CG34140, lncRNA:CR44810, P5CDh1, Liprin-beta, Nepl8, CG1827, Mur2B, CBP, CG8067, FBgn0028336, FBgn0259704, Bdp1, CG10165, mrj, Prx6a, mthl5,
sls, pre-mod(mdg4)-C, Mtl, CG7130, CG8249, Cht11, Ptpa, Ssl1, apt, tutl, lncRNA:CR44619, CG8034, CG4496, Cnep1r2, Hex-A, CG12974, IleRS, PNPase, asRNA:CR45999, tun, Top1, Lamtor3, wgn, cact, CG4297,
CG15784, Pgm1, tzn, eIF3c, CG12316, lncRNA:CR44651, bigmax, Csl4, nw, ND-ASHI, Ptpmeg2, pod1, crp, CR15345, CG5131, lncRNA:CR43949, asRNA:CR45281, Trp1, CG9849, heca, RpL23, CG10413, Tob, Polr2F, tacc,
CG17896, Golgin97, gro, nrv2, Vps36, Dys, Amun, Mtch, asRNA:CR45908, Dus3, CG13016, CG7988, CG3902, BBIP1, CG43736, stet, CG8841, Hs2st, Rbsn-5, CG2656, mrt, Boot, bbg, pzg, Nubp2,
Dh31-R, Rbf2, alien, CG32982, Acsf2, Src64B, Mkk4, CG17977, dpr20, Keap1, CG15771, CG6962, Herp, CG3698, CG9662, CG12024, or, dpa, Helz, CG11964, Gmppa, lncRNA:CR43704, CG7029, sgg, CG8353,
CG3104, CG10555, CG10467, CG10479, Sox14, MED27, Tsp42El, CG9727, CG33932, bin3, Hem, Try29F, CG7737, CG6928, CG7810, Fem-1, Act5C, CG42837, CG30411, Ube4B, lncRNA:CR31044, CG2930, RpL18A, CG9498, Rlb1,
lola, FBgn0033356, CG45065, Toll-7, lncRNA:CR33218, Cap-D2, CG13390, CG10804, RpL14, FBgn0037010, Tmem18, CG42381, GstE13, Pex16, HmgZ, msk, CG34206, bgcn, Ugalt, CG3638, CG8320, CG15237, rdgC, CG2921, 140up,
RanGAP, Obp99b, lncRNA:CR44867, Dsp1, CG14434, CG2246, MFS10, Mnt, RluA-1, Brf, D19B, Tsp3A, MESR4, Ac78C, brwl, RabGGTb, tral, Chchd2, CG31886, CG4743, CG17982, CheA56a, CG11267, CG7694, barc,
lncRNA:CR43626, pre-mod(mdg4)-W, ACOX1, CIA30, CG3552, CG14968, Adgf-A2, Kmn2, CG42353, blw, CG32182, CG5098, RpL8, AsnS, CG44286, CG45101, RpS28b, CG15111, mlt, CG10214, snoRNA:185, FBgn0259705, msn, CG4707, CG14636,
CG30373, retm, ninaG, Lipt1, snoRNA:Me28S-G3255a, CG42360, bcd, Rs1, FBgn0053199, tyn, Piezo, Rtnl1, Irbp18, CG14711, dsd, GCS2beta, CG18549, aralar1, CG42361, CngA, CG13896, tamo, CG32022, MED15, CG2698,
mRpS10, POSH, Dph1, bves, CG34056, NimC4, spn-A, RpS5a, magu, CG17294, tRNA:Asp-GTC-1-4, Sry-delta, Mer, CG12643, hid, CG31550, tRNA:Tyr-GTA-1-8, Bub3, yps, papi, CG6415, NK7.1, Syx4, CG42260, pds5,
CG10898, Dic1, CG6345, CG9004, alpha-Catr, pre-mod(mdg4)-AE, CG32075, CG4658, lin-52, RapGAP1, CG32115, fws, IntS6, muskelin, CG5087, CG6592, CG17778, PIG-U, FBgn0036999, Lon, CG5757, asRNA:CR45682, Ip6k, amon, mRpL23,
eEF1gamma, Smyd3, CNBP, Muted, RpL23A, osp, Nup160, RpS3A, pbl, Hsp27, CG31808, CG31431, asRNA:CR45804, CG5254, CG4338, InR, CG34213, CG6785, snoRNA:Me28S-A774a, Pex11ab, alc, CHES-1-like, Tusp, CG4593, CG6833,
Arl1, Gbs-70E, pre-mod(mdg4)-X, fok, RpL28, Tpst, l(2)gd1, psq, AP-2alpha, CG10237, Kah, CG7806, lncRNA:CR45668, gce, jar, snoRNA:Me28S-A774b, aay, CG12194, Mppe, Zfrp8, RhoGAP93B, imd, CG7183, Mtpalpha, asRNA:CR45928,
betaggt-I, OtopLa, SsRbeta, CG7841, Su(P), Rpp14a, CG15120, RasGAP1, CG45064, CG13994, CG11309, CG9399, RpS20, Karybeta3, aru, Adck1, hdm, htk, CG18622, EMC6, gw, Neurl4, msi, tmod, Inx7,
swa, lncRNA:CR42794, Acbp1, Trmt6, Reps, CG17271, Polr2J, Grip71, CG9743, Cdk4, CG11357, CG3009, Mkp, CG33465, lncRNA:CR45906, CG8132, eEF1alpha1, CG11247, Alg3, pre-mod(mdg4)-Y, snRNA:U6:96Ac, CG14610, Sesn, Unr, spoon,
Osi24, CG1607, CAH3, Pdrg1, CG13901, RhoGAP71E, E(z), Xe7, Fbw5, PIG-M, Fbxl4, Hsc70-4, CG31145, gish, CG14100, ball, Tsp5D, CG33116, RabGGTa, CG17834, Rdh1, sti, SkpA, lncRNA:CR44700, corolla,
chn, CG43295, Nepl20, sea, PAPLA1, bowl, CG15390, shep, CG8360, lncRNA:CR45693, nord, lncRNA:CR44339, Reph, PTPMT1, Lpin, Ns2, cmet, CG9356, PIG-Q, HPS1
